Organism: Homo sapiens
Source: Rat Genome Database disease ontology annotations
Evidence codes: EXP inferred from experiment; IAGP association of genotype and phenotype

Genes annotated directly (1):
- TGFBI (transforming growth factor beta induced): EXP from CTD; IAGP from OMIM; IAGP from ClinVar PMID:11024425; 2 more

Disease: granular corneal dystrophy 1
A granular corneal dystrophy that is characterized by recurrent erosions and gray crumb-like opacification located in the cornea, proteinaceous rock candy-like deposits in the anterior stroma and subepithelium, and progressive vision loss later in life as deposits move into the central vision, and has material basis in autosomal dominant inheritance of heterozygous mutation of transforming growth factor beta-induced gene located in chromosome 5q31.1, which encodes keratoepithelin. Abnormalities lead to increased protein deposition and disruption of the corneal surface.
Identifier: DOID:0080530
Synonyms: CDGG1; corneal dystrophy granular type; Corneal dystrophy punctate or nodular; GCD1; Granular Corneal Dystrophy, Type I; Groenouw type I corneal dystrophy
Parent terms: is a granular corneal dystrophy
